Organism: Homo sapiens
Source: MSigDB 2026.2.Hs, Human Phenotype Ontology

Members (53):
FCN3 TP53 CD4 PTEN CD79B RHOH PIK3R1 NRAS TMC6 ERCC5 DCLRE1C CD28 SASH3 GATA2 FLT3LG PIK3CD CIB1 IL7 SEC23B MSH3 IVNS1ABP DDB2 PORCN TCF3 ITPR3
ATP2A2 TPP2 SEC61A1 XPA PDCD1 ECM1 ERCC2 LRRC8A POLD1 IGLL1 FLT4 ERCC3 CD79A TMC8 CARMIL2 SPI1 BLNK IGHM DOCK8 STK4 ICOSLG ERCC4 APC AKT1 XPC
RNF31 CXCR4 HRAS

Set: HP_PAPILLOMA
Papilloma. A tumor of the skin or mucous membrane with finger-like projections. [https://orcid.org/0000-0002-0736-9199]
Exact source: HP:0012740
